# MADD-related developmental delay-endocrine dysfunction-hypohemoglobinemia syndrome

Organism: Homo sapiens
Source: Orphanet rare diseases and associated genes

A rare multiple congenital anomalies/dysmorphic syndrome characterized by intellectual disability, developmental delay, impaired/delayed motor and speech development, hypotonia, seizures, impairment of sensory and autonomic system (including obstipation, diarrhea, repeated episodes of apnea and/or desaturation, temperature dysregulation, reduced pain sensation and fever with unknown origin), endocrine and exocrine dysfunction (including pancreatic insufficiency, growth hormone deficiency, hypothyroidism, hypopituitarism, and hypoglycemia) and hematological abnormalities (including hypohemoglobinemia and thrombocytopenia). Craniofacial dysmorphism is reported in all patients with the most common features being high/broad forehead, depressed/wide nasal bridge, short nose, small mouth with tented upper lip vermilion and myopathic facial expression with open mouth. The clinical course during the first years of life can potentially be fatal.

Associated genes (1):
- MADD (MAP kinase activating death domain): disease-causing germline mutation(s), PMID:32761064

Identifier: ORPHA:686495
Parent terms: is a Multiple congenital anomalies/dysmorphic syndrome-intellectual disability; is a Genetic multiple congenital anomalies/dysmorphic syndrome-intellectual disability; is a Genetic polyendocrinopathy; is a Polyendocrinopathy
